Organism: Homo sapiens
Source: miEAA, NPInter mature

microRNAs (57):
hsa-miR-144-3p, hsa-miR-130a-3p, hsa-miR-761, hsa-miR-182-3p, hsa-miR-4271, hsa-miR-3681-3p, hsa-miR-205-5p, hsa-miR-505-3p, hsa-miR-181a-3p, hsa-miR-214-3p, hsa-miR-4278, hsa-miR-1255b-5p, hsa-miR-23a-3p, hsa-miR-34b-3p, hsa-miR-1255a, hsa-miR-664a-3p, hsa-miR-3202, hsa-miR-30b-3p, hsa-miR-4311, hsa-miR-143-3p, hsa-miR-1228-3p, hsa-miR-148b-3p, hsa-miR-4317, hsa-miR-548s, hsa-miR-4266,
hsa-miR-939-5p, hsa-miR-3192-5p, hsa-miR-27b-3p, hsa-miR-92a-2-5p, hsa-miR-1908-5p, hsa-miR-766-3p, hsa-miR-335-3p, hsa-miR-148a-3p, hsa-miR-128-3p, hsa-miR-1276, hsa-miR-216a-3p, hsa-miR-23b-3p, hsa-miR-589-3p, hsa-miR-149-3p, hsa-miR-1207-3p, hsa-miR-3119, hsa-miR-490-3p, hsa-miR-138-2-3p, hsa-miR-125b-2-3p, hsa-miR-663a, hsa-miR-3185, hsa-miR-4314, hsa-miR-3126-3p, hsa-miR-1224-3p, hsa-miR-27a-3p,
hsa-miR-3175, hsa-miR-575, hsa-miR-23c, hsa-miR-542-3p, hsa-miR-152-3p, hsa-miR-196a-3p, hsa-miR-192-3p

microRNA set: FOSB
